GO term: glycine metabolic process
Species: Sus scrofa
Database: Gene Ontology annotations
Description: The chemical reactions and pathways involving glycine, aminoethanoic acid.
Identifier: GO:0006544
Synonyms: glycine metabolism
Parent terms: is a proteinogenic amino acid metabolic process
Child terms with annotated genes: glycine biosynthetic process (5); glycine catabolic process (8)
Aspect: biological process
Evidence codes: IBA biological aspect of ancestor; IEA electronic annotation

Genes annotated directly (4):
- BAAT (bile acid-CoA:amino acid N-acyltransferase): involved in, IEA
- GLDC (glycine decarboxylase): involved in, IEA
- LOC100518109 (glycine N-acyltransferase): involved in, IBA; IEA
- SHMT2 (serine hydroxymethyltransferase 2): involved in, IEA

Further genes annotated to more specific terms (11):
- A0A5G2Q7V0
- THA1 (threonine aldolase 1)
- A0A8W4FFR2
- AMT (aminomethyltransferase)
- A0A8W4FFJ1
- A0A8W4FM77
- SHMT1 (serine hydroxymethyltransferase 1)
- A0A287ABJ1
- GCSH (glycine cleavage system protein H)
- AGXT (alanine--glyoxylate aminotransferase)
- AGXT2 (alanine--glyoxylate aminotransferase 2)
